NCI-H1838
Homo sapiens, Harmonizome dataset Sanger Dependency Map Cancer Cell Line Proteomics

cell line derived from Non-Small Cell Lung Carcinoma Tumour (Cell Model Passports, SIDM00769)

Link: https://cellmodelpassports.sanger.ac.uk/passports/SIDM00769
Set type: cell line
Association: gene-cell line associations by differential expression of genes across cell lines
Measurement: protein expression by mass spectrometry

Higher abundance (100):
ACAT1, ALPG, APEX1, ATL2, ATPAF2, AURKAIP1, CADM1, CARM1, CD109, CIP2A, CIZ1, COA3, COA6, COX19, CRABP2, CST3, CUL5, CYCS, DAGLB, DECR2, DHRS7, DNAH8, DTNA, ELMOD2, ETFDH,
FIS1, FLNC, FOXK1, FSAF1, GLYCTK, GTPBP10, HMGB3, HTRA2, IFT122, KIF11, LACTB2, LMO7, LOC105371061, LPCAT1, MAN2C1, MCAM, MPRIP, MRGBP, MRPL12, MRPL40, MRPS11, MRPS25, MRPS5, MSI1, NAT14,
NFIC, NOMO1, NPC1, NYX, OCIAD1, OTUD4, PAWR, PDLIM2, PLAA, POLB, PPP1R12A, PPP1R9B, PPP4C, PRDX3, PRDX5, PRPF6, RABGAP1, REEP6, RPP30, SATB2, SCEL, SCOC, SDE2, SEMA4B, SLC25A19,
SLC2A1, SLC30A9, SMIM20, SORT1, SPTAN1, SPTBN1, SRP72, STX4, STXBP3, TACO1, TFAP2A, THOC7, TIMM9, TMA16, TMEM192, TMOD1, TPD52L2, TRMT5, UACA, UQCC1, UQCC2, VDAC3, VPS53, ZBTB18, ZGPAT

Lower abundance (97):
ADO AIFM2 AKAP17A AKR1E2 ANKHD1 APPL1 APPL2 ARFIP2 ARID2 ARIH2 ARL15 BRD7 C3 CADM2 CC2D1B CCDC73 CCNT1 CD14 CDC42BPB CDK5RAP3 CHTF8 CMTM4 COMMD9 DDX49 DHRS2
EARS2 EHMT2 ERN2 GLT8D1 GRPEL2 HGFAC HOXB1 HSPA2 KCMF1 KCNH1 KHK KIF15 KPNA6 KRABD3 KRT33B KRT75 KRTCAP3 KTI12 LENG1 LIMS1 LSG1 MAN2B2 MED6 MIX23 MRI1
MSK32 MVB12A MYO9B NDC80 NFASC NGRN NIPBL OGT P3H2 PABPC4 PARG PCBP3 PCSK6 PFKM PHKA2 POU3F4 PRP4K QRICH1 RAB3GAP1 RBBP6 RBKS RIOK1 RPL36 RPL38 RPLP0
SDAD1 SMARCAD1 SNX11 SPC25 STRN TBC1D9B TECPR2 TRAPPC2L TRIM26 TSPAN1 TXNL4A UBFD1 USP7 UTP4 WDR47 WRAP73 XPNPEP3 XPO7 XYLT2 ZC2HC1A ZNF768 ZNF787
